carboxylic acid catabolic process
Homo sapiens, Harmonizome dataset GO Biological Process Annotations 2015

The chemical reactions and pathways resulting in the breakdown of carboxylic acids, any organic acid containing one or more carboxyl (-COOH) groups. (Gene Ontology, GO_0046395)

Link: http://amigo.geneontology.org/amigo/term/GO:0046395
Set type: biological process

Genes (190):
AADAT, AASS, ABAT, ABCD1, ABCD2, ABCD3, ABHD10, ACAA1, ACAD11, ACAD8, ACADL, ACADM, ACADS, ACADSB, ACADVL, ACAT1, ACMSD, ACOD1, ACOT4, ACOT7, ACOT8, ACOX1, ACOX2, ACOX3, ACOXL,
ACSF3, ADIPOQ, AFMID, AGXT, AGXT2, AHCY, AKR1A1, AKR1D1, ALDH1L1, ALDH1L2, ALDH4A1, ALDH5A1, ALDH6A1, ALDH7A1, AMACR, AMDHD1, AMDHD2, AMT, ARG1, ASL, ASPA, ASRGL1, AUH, BCAT1, BCAT2,
BCKDHA, BCKDHB, BCKDK, BDH2, CAD, CDO1, CPS1, CPT1A, CPT1B, CPT1C, CPT2, CRAT, CROT, CSAD, CTH, CYP26A1, CYP26B1, CYP26C1, CYP39A1, CYP4A11, CYP4F12, CYP4F2, CYP4F3, DAO, DBT,
DDAH1, DDAH2, DDO, DECR1, DLD, DLST, DTD1, DTD2, ECH1, ECHS1, ECI1, EHHADH, ENOSF1, ETFDH, ETHE1, FAAH, FAH, FTCD, GAD1, GAD2, GCAT, GCDH, GCSH, GLDC, GLS,
GLUD1, GLUD2, GLUL, GOT1, GOT2, GPT, GPT2, GSTZ1, HAAO, HACL1, HADH, HADHA, HADHB, HAL, HAO1, HDC, HGD, HIBADH, HIBCH, HMGCL, HOGA1, HPD, HSD17B10, HSD17B4, IDNK,
IDO1, IDO2, IDUA, IVD, KMO, KYAT1, KYAT3, KYNU, LEP, LIPE, LPIN1, LPIN2, LPIN3, MCCC1, MCCC2, MCEE, MMAA, MMUT, MTRR, NAGK, NOS1, NOS2, NOS3, NPL, OGDH,
OTC, PAH, PCBD1, PCCA, PCCB, PCYOX1, PCYOX1L, PEX13, PEX2, PEX7, PHYH, PIPOX, PLA2G15, PON1, PON3, PPARD, PPAT, PRODH, PRODH2, QDPR, QPRT, RENBP, SCP2, SDS, SDSL,
SESN2, SHMT1, SLC25A10, SLC25A17, SLC25A21, SLC27A2, SLC27A4, SQOR, SULT2A1, SUOX, TAT, TDO2, THNSL2, TST, UROC1
